Organism: Xenopus laevis
Source: Alliance of Genome Resources disease annotations
Evidence codes: IEA electronic annotation

Associated genes (2):
- tnc.L (tenascin C L homeolog): implicated via orthology, IEA based on TNC (Hsa)
- tnc.S (tenascin C S homeolog): implicated via orthology, IEA based on TNC (Hsa)

Disease: autosomal dominant nonsyndromic deafness 56
An autosomal dominant nonsyndromic deafness that has material basis in mutation in the TNC gene on chromosome 9q33.
Identifier: DOID:0110581
Synonyms: autosomal dominant deafness 56; AUTOSOMAL DOMINANT NONSYNDROMIC HEARING LOSS 56; DFNA56
Parent terms: is a autosomal dominant nonsyndromic deafness
